# Isochlorogenic acid C

Organism: Homo sapiens
Source: Probes & Drugs

Targets (5):
- AKR1B1 (aldo-keto reductase family 1 member B): biochemical pActivity 5.64
- APP (amyloid beta precursor protein): biochemical pActivity 7.0
- DHODH (dihydroorotate dehydrogenase (quinone)): cellular pActivity 4.12
- ERVW-4 (endogenous retrovirus group W member 4): biochemical pActivity 6.3
- PTPN1 (protein tyrosine phosphatase non-receptor type 1): biochemical pActivity 4.23
